Organism: Homo sapiens
Source: Harmonizome dataset TargetScan Predicted Conserved microRNA Targets
Set type: microRNA
Association: target gene-microRNA associations predicted using conserved miRNA seed sequences
Measurement: association by computational motif search

Genes (134):
- AFF4 (ALF transcription elongation factor 4)
- AK2 (adenylate kinase 2)
- MAP3K1 (mitogen-activated protein kinase kinase kinase 1)
- C1QTNF3 (C1q and TNF related 3)
- DYNLT4 (dynein light chain Tctex-type 4)
- VTI1A (vesicle transport through interaction with t-SNAREs 1A)
- KCNH7 (potassium voltage-gated channel subfamily H member 7)
- ATP6V0A2 (ATPase H+ transporting V0 subunit a2)
- AXL (AXL receptor tyrosine kinase)
- SERF2 (small EDRK-rich factor 2)
- GABARAP (GABA type A receptor-associated protein)
- KRT4 (keratin 4)
- AAR2 (AAR2 splicing factor)
- ITGA10 (integrin subunit alpha 10)
- GSG1L (GSG1 like)
- CHRNA10 (cholinergic receptor nicotinic alpha 10 subunit)
- SCAMP5 (secretory carrier membrane protein 5)
- ATXN7L3 (ataxin 7 like 3)
- CCL22 (C-C motif chemokine ligand 22)
- TECPR1 (tectonin beta-propeller repeat containing 1)
- SLC7A6 (solute carrier family 7 member 6)
- OAZ2 (ornithine decarboxylase antizyme 2)
- SNN (stannin)
- NPTXR (neuronal pentraxin receptor)
- CCDC170 (coiled-coil domain containing 170)
- ACADSB (acyl-CoA dehydrogenase short/branched chain)
- C11orf86 (chromosome 11 open reading frame 86)
- RNF121 (ring finger protein 121)
- PDE1B (phosphodiesterase 1B)
- CACNA2D2 (calcium voltage-gated channel auxiliary subunit alpha2delta 2)
- HES5 (hes family bHLH transcription factor 5)
- SLC25A22 (solute carrier family 25 member 22)
- NKIRAS2 (NFKB inhibitor interacting Ras like 2)
- IL2 (interleukin 2)
- NIT1 (nitrilase 1)
- TPBGL (trophoblast glycoprotein like)
- RORB (RAR related orphan receptor B)
- TRABD2B (TraB domain containing 2B)
- ELAVL3 (ELAV like RNA binding protein 3)
- JADE1 (jade family PHD finger 1)
- ITPRIP (inositol 1,4,5-trisphosphate receptor interacting protein)
- SYNGAP1 (synaptic Ras GTPase activating protein 1)
- UBE2QL1 (ubiquitin conjugating enzyme E2 QL1)
- ZNF629 (zinc finger protein 629)
- CSRNP2 (cysteine and serine rich nuclear protein 2)
- JADE2 (jade family PHD finger 2)
- YWHAH-AS1 (YWHAH antisense RNA 1)
- EHD2 (EH domain containing 2)
- FHL1 (four and a half LIM domains 1)
- IQSEC2 (IQ motif and Sec7 domain ArfGEF 2)
- SPRYD4 (SPRY domain containing 4)
- ZNF212 (zinc finger protein 212)
- DDX6 (DEAD-box helicase 6)
- NECTIN1 (nectin cell adhesion molecule 1)
- ZMYM2 (zinc finger MYM-type containing 2)
- PSIP1 (PC4 and SRSF1 interacting protein 1)
- DUSP9 (dual specificity phosphatase 9)
- SLC2A1 (solute carrier family 2 member 1)
- MTHFD2L (methylenetetrahydrofolate dehydrogenase (NADP+ dependent) 2 like)
- SPRY3 (sprouty RTK signaling antagonist 3)
- ZNF513 (zinc finger protein 513)
- DGAT1 (diacylglycerol O-acyltransferase 1)
- COL11A2 (collagen type XI alpha 2 chain)
- CACNB1 (calcium voltage-gated channel auxiliary subunit beta 1)
- ANGPTL4 (angiopoietin like 4)
- FOXO4 (forkhead box O4)
- BAHD1 (bromo adjacent homology domain containing 1)
- TEF (TEF transcription factor, PAR bZIP family member)
- PYM1 (PYM1 exon junction complex associated factor)
- HMGA1 (high mobility group AT-hook 1)
- COPS7B (COP9 signalosome subunit 7B)
- EEF1AKMT3 (EEF1A lysine methyltransferase 3)
- RIMS4 (regulating synaptic membrane exocytosis 4)
- GDPD5 (glycerophosphodiester phosphodiesterase domain containing 5)
- NPAS4 (neuronal PAS domain protein 4)
- DIRAS2 (DIRAS family GTPase 2)
- RAD23B (RAD23 nucleotide excision repair protein B)
- SOX10 (SRY-box transcription factor 10)
- PBX2 (PBX homeobox 2)
- FAM53C (family with sequence similarity 53 member C)
- MIDEAS (mitotic deacetylase associated SANT domain protein)
- ABL2 (ABL proto-oncogene 2, non-receptor tyrosine kinase)
- MSL1 (MSL complex subunit 1)
- HIF3A (hypoxia inducible factor 3 subunit alpha)
- AGPS (alkylglycerone phosphate synthase)
- E2F1 (E2F transcription factor 1)
- MMP14 (matrix metallopeptidase 14)
- MYEF2 (myelin expression factor 2)
- EPS8L2 (EPS8 signaling adaptor L2)
- GAREM1 (GRB2 associated regulator of MAPK1 subtype 1)
- CDH2 (cadherin 2)
- CHTF8 (chromosome transmission fidelity factor 8)
- VSIG8 (V-set and immunoglobulin domain containing 8)
- CIC (capicua transcriptional repressor)
- SSH3 (slingshot protein phosphatase 3)
- ELF3 (E74 like ETS transcription factor 3)
- WSCD2 (WSC domain sialate O sulfotransferase 2)
- RIMS3 (regulating synaptic membrane exocytosis 3)
- IPPK (inositol-pentakisphosphate 2-kinase)
- PER3 (period circadian regulator 3)
- UNK (unk zinc finger)
- KCNC1 (potassium voltage-gated channel subfamily C member 1)
- IKZF4 (IKAROS family zinc finger 4)
- CAMSAP3 (calmodulin regulated spectrin associated protein family member 3)
- MYLK2 (myosin light chain kinase 2)
- CNTN2 (contactin 2)
- KALRN (kalirin RhoGEF kinase)
- UBE2O (ubiquitin conjugating enzyme E2 O)
- TMEM33 (transmembrane protein 33)
- FBRS (fibrosin)
- ACHE (acetylcholinesterase (Yt blood group))
- MEX3A (mex-3 RNA binding family member A)
- CBX5 (chromobox 5)
- MEF2D (myocyte enhancer factor 2D)
- BMF (Bcl2 modifying factor)
- EDEM1 (ER degradation enhancing alpha-mannosidase like protein 1)
- APLNR (apelin receptor)
- SELENON (selenoprotein N)
- RRP15 (ribosomal RNA processing 15 homolog)
- DLGAP2 (DLG associated protein 2)
- CREBZF (CREB/ATF bZIP transcription factor)
- SRRM4 (serine/arginine repetitive matrix 4)
- CHST3 (carbohydrate sulfotransferase 3)
- RNF169 (ring finger protein 169)
- SRL (sarcalumenin)
- NFIA (nuclear factor I A)
- HIC2 (HIC ZBTB transcriptional repressor 2)
- SLC39A9 (solute carrier family 39 member 9)
- RNF222 (ring finger protein 222)
- TP53INP2 (tumor protein p53 inducible nuclear protein 2)
- SRSF1 (serine and arginine rich splicing factor 1)
- FOXP4 (forkhead box P4)
- SYT2 (synaptotagmin 2)
- PPARGC1B (PPARG coactivator 1 beta)

Gene set: hsa-miR-1225-3p
Link: http://www.targetscan.org/cgi-bin/targetscan/vert_70/targetscan.cgi?mirg=hsa-miR-1225-3p
